microRNA set: SYTL1
Species: Homo sapiens
Database: miEAA, miRTarBase mature

microRNAs (1):
hsa-miR-335-5p
